Organism: Drosophila melanogaster
Source: Alliance of Genome Resources curated wild-type expression

Genes expressed here (7):
- hec (hector): (adult stage, in situ reporter) PMID:22140564
- lz (lozenge): (pharate adult stage P15(i), in situ reporter) PMID:15056612; (prepupal stage P4(i), in situ reporter) PMID:15056612; 30 more
- Or65a (Odorant receptor 65a): (adult stage, in situ reporter) PMID:20551440; (adult stage, in situ reporter) PMID:16139208; 2 more
- Or65b (Odorant receptor 65b): (adult stage, in situ reporter) PMID:16139208
- Or65c (Odorant receptor 65c): (adult stage, in situ reporter); (adult stage, in situ reporter) PMID:16139208
- sNPF (short neuropeptide F precursor): (adult stage, in situ reporter) PMID:20575072; (adult stage, immunohistochemistry) PMID:20575072
- Toll-6 (Toll-6): (pharate adult stage P8, in situ reporter) PMID:25741726; (pharate adult stage P8, immunohistochemistry) PMID:25741726

Structure: antennal lobe glomerulus DL3
Dorso-lateral glomerulus of the adult antennal lobe. It lies at the dorsal tip of the antennal lobe dorsomedial to glomerulus DA1.
Identifier: FBbt:00003964
Synonyms: antennal glomerulus DL3
Parent terms: is a adult olfactory antennal lobe glomerulus
